Organism: Drosophila melanogaster
Source: Gene Ontology annotations
Aspect: biological process
Evidence codes: IBA biological aspect of ancestor; IDA direct assay; IEA electronic annotation; IGI genetic interaction; IMP mutant phenotype; ISS sequence or structural similarity; NAS non-traceable author statement; TAS traceable author statement

Genes annotated directly (110):
- ab (abrupt): involved in, IMP PMID:15363392; IMP PMID:15363393; IEA
- Abl (Abl tyrosine kinase): involved in, IMP PMID:16003769
- acj6 (abnormal chemosensory jump 6): involved in, IMP PMID:12553905; TAS PMID:15018941
- amos (absent MD neurons and olfactory sensilla): involved in, IMP PMID:23977298
- AMPKalpha (AMP-activated protein kinase alpha subunit): involved in, IMP PMID:24337116
- ara (araucan): involved in, IMP PMID:23977298
- ash2 (absent, small, or homeotic discs 2): involved in, IMP PMID:23977298
- babo (baboon): involved in, NAS PMID:15018941
- br (broad): involved in, IMP PMID:23977298; IEA
- brm (brahma): involved in, IMP PMID:17164414
- BuGZ (Bub3 interacting GLEBS and Zinc finger domain protein): involved in, IMP PMID:23977298
- Cdc42 (Cell division cycle 42): involved in, IMP PMID:10521399; IMP PMID:12716918; IMP PMID:16223476; IMP PMID:19498173
- CG10431 (uncharacterized protein): involved in, IMP PMID:23977298
- CG11398 (uncharacterized protein): involved in, IMP PMID:23977298
- CG11584 (uncharacterized protein): involved in, ISS
- CG2116 (uncharacterized protein): involved in, IMP PMID:23977298
- CG6701 (uncharacterized protein): involved in, IMP PMID:23977298
- CG8765 (uncharacterized protein): involved in, IMP PMID:23977298
- CG9288 (uncharacterized protein): involved in, IBA
- CG9705 (uncharacterized protein): involved in, IMP PMID:23977298
- chn (charlatan): involved in, IMP PMID:23977298
- ci (cubitus interruptus): involved in, IMP PMID:23977298
- cnc (cap-n-collar): involved in, IMP PMID:23977298
- comm (commissureless): involved in, TAS PMID:15018941; IMP PMID:19771146
- ct (cut): involved in, IMP PMID:12654247; TAS PMID:15018941; IMP PMID:15363392; IMP PMID:15363393; 3 more
- Cul3 (Cullin 3): involved in, IMP PMID:15843622
- cwo (clockwork orange): involved in, IMP PMID:23977298
- dally (division abnormally delayed): involved in, IMP PMID:17164414
- Dark (Death-associated APAF1-related killer): involved in, IMP PMID:16980964
- Dcr-1 (Dicer-1): involved in, IMP PMID:19013069
- Dhc64C (Dynein heavy chain 64C): involved in, IMP PMID:11056531
- Dlic (Dynein light intermediate chain): involved in, IMP PMID:18758452
- dom (domino): involved in, IMP PMID:23977298
- Dref (DNA replication-related element factor): involved in, IMP PMID:23977298
- Dronc (Death regulator Nedd2-like caspase): involved in, IMP PMID:16980964
- E(spl)m8-HLH (Enhancer of split m8, helix-loop-helix): involved in, IMP PMID:23977298
- EcR (Ecdysone receptor): involved in, NAS PMID:15018941
- ems (empty spiracles): involved in, IMP PMID:18550709
- ena (enabled): involved in, IMP PMID:10521399; IMP PMID:16003769; IMP PMID:18817767
- foxo (forkhead box, sub-group O): involved in, IMP PMID:23977298
- fra (frazzled): involved in, TAS PMID:15018941; IMP PMID:19771146
- fru (fruitless): involved in, IMP PMID:21471381
- fs(1)h (female sterile (1) homeotic): involved in, IMP PMID:25184680
- ftz-f1 (ftz transcription factor 1): involved in, IMP PMID:23977298
- futsch (futsch): involved in, IMP PMID:10839355
- gcm (glial cells missing): involved in, TAS PMID:12744843
- gcm2 (gcm2): involved in, IMP PMID:23977298
- Girdin (girdin): involved in, IMP PMID:26058848
- GlnRS (Glutaminyl-tRNA synthetase): involved in, IMP PMID:17529987
- GlyRS (Glycyl-tRNA synthetase): involved in, IMP PMID:17529987
- Gnf1 (Germ line transcription factor 1): involved in, IMP PMID:23977298
- ham (hamlet): involved in, TAS PMID:15018941
- Hand (hand): involved in, IMP PMID:23977298
- hid (head involution defective): involved in, IMP PMID:16980964
- jim (jim): involved in, IMP PMID:23977298
- kay (kayak): involved in, IMP PMID:23977298
- Khc (Kinesin heavy chain): involved in, IMP PMID:18758452
- kn (knot): involved in, IGI with ct PMID:18093520; IMP PMID:18093520
- Lis-1 (Lissencephaly-1): involved in, IMP PMID:11056531; IMP PMID:18758452
- lola (longitudinals lacking): involved in, IMP PMID:23977298; IEA
- Mical (Molecule interacting with CasL): involved in, IGI with Sox14 PMID:19881505; IMP PMID:19881505
- mTor (mechanistic Target of rapamycin): involved in, IMP PMID:19875983
- Mtp (Microsomal triacylglycerol transfer protein): involved in, IMP PMID:23977298
- Nak (Numb-associated kinase): involved in, IMP PMID:22017988
- nanos (nanos): involved in, IMP PMID:14972682; IMP PMID:18472422
- nompA (no mechanoreceptor potential A): involved in, IMP PMID:11239432
- Nrg (Neuroglian): involved in, IMP PMID:16920632
- nub (nubbin): involved in, IMP PMID:23977298; IEA
- nudE (nudE): involved in, IMP PMID:25908857
- Optix (optix): involved in, IMP PMID:23977298
- path (pathetic): involved in, IMP PMID:26063572
- pho (pleiohomeotic): involved in, IMP PMID:23977298
- Pi3K92E (Phosphatidylinositol 3-kinase 92E): involved in, IDA PMID:17021175
- Poxm (Pox meso): involved in, IMP PMID:23977298
- pros (prospero): involved in, IMP PMID:10521399; IMP PMID:17164414
- Ptp69D (Protein tyrosine phosphatase 69D): involved in, IMP PMID:17164414
- pum (pumilio): involved in, IMP PMID:14972682
- Rab5 (Rab5): involved in, IMP PMID:18758452
- Rel (Relish): involved in, IMP PMID:23977298
- retn (retained): involved in, IMP PMID:23977298
- Rfx (Rfx): involved in, TAS PMID:12744843
- Rho1 (Rho1): involved in, TAS PMID:12744843
- rictor (rapamycin-insensitive companion of Tor): involved in, IMP PMID:19875983
- robl (roadblock): involved in, TAS PMID:12744843; IMP PMID:18758452
- robo1 (roundabout 1): involved in, IMP PMID:18817767; IMP PMID:19771146
- RunxA (Runt related A): involved in, IMP PMID:23977298
- S6k (Ribosomal protein S6 kinase): involved in, IMP PMID:19875983
- scro (scarecrow): involved in, IMP PMID:23977298
- Sema1a (Semaphorin 1a): involved in, IMP PMID:17254975
- seq (sequoia): involved in, IMP PMID:10521399; TAS PMID:15018941
- shn (schnurri): involved in, IMP PMID:23977298
- shot (short stop): involved in, IMP PMID:10521399; TAS PMID:12867052; TAS PMID:15018941; IMP PMID:19409984
- shrb (shrub): involved in, IMP PMID:10521399
- Sin1 (SAPK-interacting protein 1): involved in, IMP PMID:19875983
- sli (slit): involved in, IMP PMID:18817767
- SMC1 (Structural maintenance of chromosomes 1): involved in, IMP PMID:18267091
- Smox (Smad on X): involved in, NAS PMID:15018941
- Snoo (Sno oncogene): involved in, IMP PMID:23977298
- Sox14 (Sox box protein 14): involved in, IGI with Mical PMID:19881505
- stan (starry night): involved in, IMP PMID:10521399; IMP PMID:12074553
- Tbcd (Tubulin-binding cofactor D): involved in, IMP PMID:25653356
- TER94 (Transitional endoplasmic reticulum 94): involved in, IMP PMID:21343367
- Tm1 (Tropomyosin 1): involved in, IMP PMID:12867499; TAS PMID:15018941
- trc (tricornered): involved in, IMP PMID:17164414
- TrpRS (Tryptophanyl-tRNA synthetase): involved in, IMP PMID:17529987
- tum (tumbleweed): involved in, IMP PMID:10521399
- Ube3a (Ubiquitin protein ligase E3A): involved in, IMP PMID:18996915
- usp (ultraspiracle): involved in, NAS PMID:15018941
- vvl (ventral veins lacking): involved in, TAS PMID:12744843; TAS PMID:15018941; IEA
- wit (wishful thinking): involved in, NAS PMID:15018941

Further genes annotated to more specific terms (22):
Bap55, bdwf, Chi, D, drl, E(Pc), HDAC1, meigo, NetA, NetB, p120ctn, pira, Sema2a, Sema2b, Snr1, sqz, Sumo, Toll-6, tup, Ulp1, velo, Wnt5

GO term: dendrite morphogenesis
The process in which the anatomical structures of a dendrite are generated and organized.
Identifier: GO:0048813
Parent terms: is a neuron projection morphogenesis; part of dendrite development; part of cell morphogenesis involved in neuron differentiation
Child terms with annotated genes: dendritic spine morphogenesis (5); dendrite guidance (24); dendrite arborization (2)
